Organism: Homo sapiens
Source: miEAA, NPInter mature

microRNAs (1):
- hsa-miR-186-3p

microRNA set: NDUFB6
